Organism: Homo sapiens
Source: Enrichr library GWAS Catalog 2025
Set type: genes mapped to variants associated with a trait
Resource: https://www.ebi.ac.uk/gwas

Genes (9):
- ARHGAP45 (Rho GTPase activating protein 45)
- ATXN1 (ataxin 1)
- DDX25 (DEAD-box helicase 25)
- HAUS4 (HAUS augmin like complex subunit 4)
- POLR2E (RNA polymerase II, I and III subunit E)
- PRMT5 (protein arginine methyltransferase 5)
- RBM23 (RNA binding motif protein 23)
- RNLS (renalase, FAD dependent amine oxidase)
- SAMD4A (sterile alpha motif domain containing 4A)

Set: CORTICAL AMYLOID BETA LOAD
